regulation of tyrosine phosphorylation of stat1 protein
Homo sapiens, Harmonizome dataset GO Biological Process Annotations

Any process that modulates the frequency, rate or extent of introducing a phosphate group to a tyrosine residue of a Stat1 protein. (Gene Ontology, GO_0042510)

Link: http://amigo.geneontology.org/amigo/term/GO:0042510
Set type: biological process
Association: gene-biological process associations from curated gene annotations
Measurement: association by literature curation

Genes (13):
- CD40 (CD40 molecule)
- FGFR3 (fibroblast growth factor receptor 3)
- HPX (hemopexin)
- IFNG (interferon gamma)
- IL12B (interleukin 12B)
- IL21 (interleukin 21)
- IL23A (interleukin 23 subunit alpha)
- IL23R (interleukin 23 receptor)
- IL6ST (interleukin 6 cytokine family signal transducer)
- KIT (KIT proto-oncogene, receptor tyrosine kinase)
- LIF (LIF interleukin 6 family cytokine)
- PTPN2 (protein tyrosine phosphatase non-receptor type 2)
- TNFRSF1A (TNF receptor superfamily member 1A)
